GO term: glycerol channel activity
Species: Macaca mulatta
Database: Gene Ontology annotations
Description: Enables the energy-independent facilitated diffusion of glycerol through a transmembrane aqueous pore or channel.
Identifier: GO:0015254
Parent terms: is a glycerol transmembrane transporter activity; is a channel activity
Aspect: molecular function
Evidence codes: IBA biological aspect of ancestor; IEA electronic annotation

Genes annotated directly (1):
- AQP11 (aquaporin 11): enables, IEA

Genes annotated directly: enables, IBA; IEA (4):
AQP7, AQP10, AQP3, AQP9
